Organism: Mus musculus
Source: Alliance of Genome Resources disease annotations
Evidence codes: IEA electronic annotation

Associated genes (1):
- Sptan1 (spectrin alpha, non-erythrocytic 1): implicated via orthology, IEA based on SPTAN1 (Hsa)

Disease: autosomal dominant distal hereditary motor neuronopathy 11
An autosomal dominant distal hereditary motor neuronopathy that is characterized by juvenile or young-adult onset of distal limb muscle weakness and atrophy mainly affecting the lower limbs, resulting in gait instability and walking difficulties and that has material basis in heterozygous mutation in the SPTAN1 gene on chromosome 9q34.
Identifier: DOID:0081400
Synonyms: DHMN11; distal hereditary motor neuronopathy 11; distal hereditary motor neuropathy type 11; HMND11
Parent terms: is a autosomal dominant distal hereditary motor neuronopathy
